immunoglobulin binding
Bos taurus, Gene Ontology annotations

Binding to an immunoglobulin.

Identifier: GO:0019865
Parent terms: is a protein-containing complex binding
Child terms with annotated genes: polymeric immunoglobulin binding (2); IgA binding (1); IgE binding (1); IgG binding (7)
Aspect: molecular function
Evidence codes: IEA electronic annotation; ISS sequence or structural similarity

Genes annotated directly (3):
- VWF (von Willebrand factor): enables, IEA; ISS
- HRG (histidine rich glycoprotein): enables, IEA; ISS
- MS4A1 (membrane spanning 4-domains A1): enables, IEA

Further genes annotated to more specific terms (10):
- AMBP (alpha-1-microglobulin/bikunin precursor)
- FCER1G (Fc epsilon receptor Ig)
- FCGR1A (Fc gamma receptor Ia)
- FCGR2A (Fc fragment of IgG receptor IIa)
- FCGR2B (Fc gamma receptor IIb)
- FCGRT (Fc gamma receptor and transporter)
- FCMR (Fc mu receptor)
- PIGR (polymeric immunoglobulin receptor)
- PIP (prolactin induced protein)
- UMOD (uromodulin)
